# epithelial to mesenchymal transition

Organism: Drosophila melanogaster
Source: Gene Ontology annotations
Aspect: biological process
Evidence codes: IMP mutant phenotype

A transition where an epithelial cell loses apical/basolateral polarity, severs intercellular adhesive junctions, degrades basement membrane components and becomes a migratory mesenchymal cell.

Genes annotated directly (5):
- sktl (skittles): acts upstream of negative effect, IMP PMID:24768049
- disco-r (disco-related): involved in, IMP PMID:18780731
- rk (rickets): involved in, IMP PMID:18780731
- zfh1 (Zn finger homeodomain 1): involved in, IMP PMID:26077448
- esg (escargot): involved in, IMP PMID:26077448

Identifier: GO:0001837
Synonyms: EMT; epithelial-mesenchymal transition; mesenchymal cell differentiation from epithelial cell
Parent terms: is a mesenchymal cell differentiation
